# rno-miR-421-3p

Organism: Rattus norvegicus
Source: miRDB v6.0
Method: targets predicted by MirTarget, scored from 50 to 100; a score above 80 is most likely real

Predicted targets, score 80 to 90 (52):
- Aff4 (ALF transcription elongation factor 4)
- Aldh1a1 (aldehyde dehydrogenase 1 family, member A1)
- Ankrd17 (ankyrin repeat domain 17)
- Atpaf1 (ATP synthase mitochondrial F1 complex assembly factor 1)
- Cacna1c (calcium voltage-gated channel subunit alpha1 C)
- Casp3 (caspase 3)
- Cldn11 (claudin 11)
- Cst5 (cystatin D)
- Dlx3 (distal-less homeobox 3)
- Dnajc27 (DnaJ heat shock protein family (Hsp40) member C27)
- Ets1 (ETS proto-oncogene 1, transcription factor)
- Fbxl5 (F-box and leucine-rich repeat protein 5)
- Fnip2 (folliculin interacting protein 2)
- Hpgd (15-hydroxyprostaglandin dehydrogenase)
- Hycc2 (hyccin PI4KA lipid kinase complex subunit 2)
- Mbtps2 (membrane-bound transcription factor peptidase, site 2)
- Mei4 (meiotic double-stranded break formation protein 4)
- Meis2 (Meis homeobox 2)
- Mier1 (MIER1 transcriptional regulator)
- Mrpl52 (mitochondrial ribosomal protein L52)
- Mthfd2 (methylenetetrahydrofolate dehydrogenase (NADP+ dependent) 2, methenyltetrahydrofolate cyclohydrolase)
- Myh4 (myosin heavy chain 4)
- Nap1l1 (nucleosome assembly protein 1-like 1)
- Ndfip1 (Nedd4 family interacting protein 1)
- Nras (NRAS proto-oncogene, GTPase)
- Pdzk1 (PDZ domain containing 1)
- Pls3 (plastin 3)
- Pttg1ip (PTTG1 interacting protein)
- Rab29 (RAB29, member RAS oncogene family)
- Rabgap1l (RAB GTPase activating protein 1-like)
- Ralgapb (Ral GTPase activating protein non-catalytic subunit beta)
- Rbbp5 (RB binding protein 5, histone lysine methyltransferase complex subunit)
- Rbm41 (RNA binding motif protein 41)
- Ric3 (RIC3 acetylcholine receptor chaperone)
- Rock2 (Rho-associated coiled-coil containing protein kinase 2)
- Rtca (RNA 3'-terminal phosphate cyclase)
- Runx1t1 (RUNX1 partner transcriptional co-repressor 1)
- Scaf11 (SR-related CTD-associated factor 11)
- Scd (stearoyl-CoA desaturase)
- Shroom3 (shroom family member 3)
- Slc25a24 (solute carrier family 25 member 24)
- Slco1a8 (solute carrier organic anion transporter family, member 1a8)
- Syk (spleen associated tyrosine kinase)
- Tcaim (T cell activation inhibitor, mitochondrial)
- Tex261 (testis expressed 261)
- Tmed5 (transmembrane p24 trafficking protein 5)
- Ttc9 (tetratricopeptide repeat domain 9)
- Ube2b (ubiquitin-conjugating enzyme E2B)
- Uggt1 (UDP-glucose glycoprotein glucosyltransferase 1)
- Uqcrfs1 (ubiquinol-cytochrome c reductase, Rieske iron-sulfur polypeptide 1)
- Ythdf1 (YTH N6-methyladenosine RNA binding protein F1)
- Ywhah (tyrosine 3-monooxygenase/tryptophan 5-monooxygenase activation protein, eta)

Predicted targets, score 90 to 100 (14):
- Atosa (atos homolog A)
- Fchsd2 (FCH and double SH3 domains 2)
- Foxo3 (forkhead box O3)
- Kif11 (kinesin family member 11)
- Ltap1 (lipid transport auxiliary protein 1)
- Mgat4a (alpha-1,3-mannosyl-glycoprotein 4-beta-N-acetylglucosaminyltransferase A)
- Mrps31 (mitochondrial ribosomal protein S31)
- Olr1271 (olfactory receptor 1271)
- Pabir1 (PP2A Aalpha (PPP2R1A) and B55A (PPP2R2A) interacting phosphatase regulator 1)
- Rnf152 (ring finger protein 152)
- Slc12a5 (solute carrier family 12 member 5)
- Strn3 (striatin 3)
- Tesk2 (testis associated actin remodelling kinase 2)
- Ube2l6 (ubiquitin-conjugating enzyme E2L 6)

Transcript models since retired from RefSeq, score 80 or more (1):
- NM_139263
